myosin light chain binding
Drosophila melanogaster, Gene Ontology annotations

Binding to a light chain of a myosin complex.

Identifier: GO:0032027
Parent terms: is a myosin binding
Child terms with annotated genes: myosin II light chain binding (2); myosin VI light chain binding (1)
Aspect: molecular function
Evidence codes: IEA electronic annotation; IPI physical interaction

Genes annotated directly (6):
- asp (abnormal spindle): enables, IPI with Mlc-c PMID:16917818
- CG14079 (uncharacterized protein): enables, IEA
- ck (crinkled): enables, IPI with Mlc-c PMID:16917818
- didum (dilute class unconventional myosin): enables, IPI with Cam PMID:15980429; IPI with Mlc-c PMID:15980429; IPI with Mlc-c PMID:16917818
- jar (jaguar): enables, IPI with Mlc-c PMID:16917818
- zip (zipper): enables, IPI with sqh PMID:16917818; IPI with Mlc-c PMID:16917818

Further genes annotated to more specific terms (2):
mib2, Patj
